# positive regulation of estradiol secretion

Organism: Bos taurus
Source: Gene Ontology annotations
Aspect: biological process
Evidence codes: IEA electronic annotation

Any process that activates or increases the frequency, rate or extent of estradiol secretion.

Genes annotated directly (2):
- SPP1 (secreted phosphoprotein 1): involved in, IEA
- CYP19A1 (cytochrome P450 family 19 subfamily A member 1): involved in, IEA

Identifier: GO:2000866
Synonyms: positive regulation of oestradiol secretion
Parent terms: is a positive regulation of steroid hormone secretion; is a regulation of estradiol secretion
Regulates: positively regulates estradiol secretion
